# autosomal recessive congenital ichthyosis 14

Organism: Rattus norvegicus
Source: Rat Genome Database disease ontology annotations
Evidence codes: ISO sequence orthology

An autosomal recessive congenital ichthyosis that is characterized by lamellar ichthyosis, ectropion, eclabium and hyperkeratosis that has material basis in homozygous or compound heterozygous mutation in the SULT2B1 gene on chromosome 19q13.

Genes annotated directly (1):
- Sult2b1 (sulfotransferase family 2B member 1): ISO from OMIM; ISO from ClinVar PMID:25741868

Identifier: DOID:0080258
Synonyms: ARCI14; SULT2B1-RELATED CONDITION
Parent terms: is a autosomal recessive congenital ichthyosis
